Organism: Homo sapiens
Source: Probes & Drugs

Targets (5):
- MAPT (microtubule associated protein tau): biochemical pActivity 4.7
- MEN1 (menin 1): biochemical pActivity 4.5
- KMT2A (lysine methyltransferase 2A): biochemical pActivity 4.5
- ALDH1A1 (aldehyde dehydrogenase 1 family member A1): biochemical pActivity 4.4
- FTL (ferritin light chain): biochemical pActivity 4.4

Compound: WAY-353464
